GO0043190 atp binding cassette abc transporter complex
Homo sapiens, miEAA, miRWalk GO mature

microRNAs (14):
hsa-miR-532-3p hsa-miR-320a-3p hsa-miR-335-5p hsa-miR-484 hsa-miR-1-3p hsa-let-7b-5p hsa-miR-124-3p hsa-miR-32-5p hsa-miR-103a-3p hsa-miR-26b-5p hsa-miR-193b-3p hsa-miR-16-5p hsa-miR-186-5p hsa-miR-326
